Factor: INTS13 (integrator complex subunit 13) (part 5 of 5)
Species: Homo sapiens
Database: GTRD 20.06
Method: at least one ChIP-seq meta-cluster of the factor in the promoter, -1000 to +100 bp from the transcription start site

Bound genes, continued:
SEPTIN7P2, SEPTIN7P9, SEPTIN8, SEPTIN9, SEPTIN9-DT, SERAC1, SERBP1, SERF2, SERGEF, SERINC1, SERINC2, SERINC3, SERINC4, SERINC5, SERP1, SERPINB1, SERPINB6, SERPINB8, SERPINE1, SERPINE2, SERPINF1, SERPINH1, SERPINI1, SERTAD1, SERTAD2,
SERTAD3, SERTAD3-AS1, SERTAD4, SESN1, SESN2, SESN3, SET, SETBP1, SETBP1-DT, SETD1A, SETD1B, SETD2, SETD3, SETD4, SETD5, SETD6, SETD9, SETDB1, SETDB2, SETMAR, SETX, SEZ6, SEZ6L2, SF1, SF3A1,
SF3A2, SF3A3, SF3B1, SF3B2, SF3B3, SF3B4, SF3B5, SF3B6, SFI1, SFMBT1, SFMBT2, SFPQ, SFR1, SFRP4, SFSWAP, SFT2D1, SFT2D2, SFT2D3, SFTA2, SFXN1, SFXN2, SFXN3, SFXN4, SFXN5, SGCA,
SGCB, SGCE, SGF29, SGK1, SGK3, SGMS1, SGMS2, SGO1, SGO2, SGPL1, SGPP1, SGSH, SGSM2, SGSM3, SGTA, SGTB, SH2B1, SH2B2, SH2B3, SH2D3A, SH2D3C, SH2D5, SH2D6, SH2D7, SH3BGR,
SH3BGRL3, SH3BP1, SH3BP2, SH3BP5, SH3BP5L, SH3GL1, SH3GLB1, SH3GLB2, SH3KBP1, SH3PXD2B, SH3RF1, SH3RF2, SH3TC1, SH3YL1, SHARPIN, SHB, SHC1, SHC4, SHCBP1, SHF, SHFL, SHISA2, SHISA5, SHKBP1, SHLD1,
SHLD2, SHLD2P1, SHLD3, SHMT1, SHMT2, SHOC1, SHOC2, SHOX2, SHPK, SHPRH, SHQ1, SHTN1, SIAE, SIAH1, SIAH2, SIDT1, SIDT2, SIGIRR, SIGLEC10, SIGLEC14, SIGLEC15, SIGLEC17P, SIGLEC5, SIGLEC6, SIGLEC9,
SIGMAR1, SIK2, SIK3, SIKE1, SIL1, SIMC1, SIN3A, SIN3B, SINHCAF, SIPA1L1, SIPA1L3, SIRAL1, SIRAL2, SIRPA, SIRPB1, SIRPB2, SIRPG, SIRT1, SIRT2, SIRT3, SIRT4, SIRT5, SIRT6, SIRT7, SIVA1,
SIX4, SIX5, SKA1, SKA2, SKA3, SKAP2, SKI, SKIC2, SKIC3, SKIC8, SKIDA1, SKIL, SKOR1-AS1, SKP1, SKP2, SLA, SLA2, SLAIN1, SLAIN2, SLAMF7, SLAMF8, SLBP, SLC10A3, SLC10A7, SLC11A2,
SLC12A2, SLC12A2-DT, SLC12A5, SLC12A5-AS1, SLC12A6, SLC12A8, SLC12A9, SLC12A9-AS1, SLC15A3, SLC15A4, SLC16A1, SLC16A10, SLC16A13, SLC16A14, SLC16A3, SLC16A5, SLC16A6, SLC16A7, SLC16A9, SLC17A5, SLC17A9, SLC18B1, SLC19A1, SLC19A2, SLC1A3,
SLC1A3-AS1, SLC1A4, SLC1A5, SLC20A1, SLC20A2, SLC22A15, SLC22A16, SLC22A23, SLC22A24, SLC22A4, SLC22A5, SLC23A2, SLC24A1, SLC25A1, SLC25A10, SLC25A11, SLC25A12, SLC25A13, SLC25A14, SLC25A15, SLC25A16, SLC25A17, SLC25A19, SLC25A20, SLC25A22,
SLC25A23, SLC25A24, SLC25A25, SLC25A26, SLC25A28, SLC25A29, SLC25A3, SLC25A30, SLC25A32, SLC25A33, SLC25A35, SLC25A36, SLC25A37, SLC25A38, SLC25A39, SLC25A39P2, SLC25A4, SLC25A40, SLC25A42, SLC25A43, SLC25A44, SLC25A45, SLC25A46, SLC25A5, SLC25A5-AS1,
SLC25A51, SLC25A53, SLC25A6, SLC26A10P, SLC26A11, SLC26A2, SLC26A6, SLC27A1, SLC27A2, SLC27A3, SLC27A4, SLC27A5, SLC27A6, SLC28A2-AS1, SLC29A1, SLC29A2, SLC29A3, SLC2A1, SLC2A1-DT, SLC2A11, SLC2A13, SLC2A3, SLC2A4, SLC2A4RG, SLC2A8,
SLC2A9, SLC30A1, SLC30A5, SLC30A6, SLC30A6-DT, SLC30A7, SLC30A9, SLC31A1, SLC31A2, SLC33A1, SLC33A2, SLC35A1, SLC35A2, SLC35A3, SLC35A4, SLC35A5, SLC35B1, SLC35B2, SLC35B3, SLC35B4, SLC35C1, SLC35D1, SLC35D2, SLC35D4, SLC35E1,
SLC35E2B, SLC35E3, SLC35E4, SLC35F2, SLC35F5, SLC35F6, SLC35G1, SLC35H1, SLC36A1, SLC36A3, SLC36A4, SLC37A1, SLC37A2, SLC37A4, SLC38A1, SLC38A10, SLC38A12, SLC38A2, SLC38A2-AS1, SLC38A4-AS1, SLC38A5, SLC38A6, SLC38A7, SLC38A9, SLC39A1,
SLC39A10, SLC39A11, SLC39A13, SLC39A14, SLC39A3, SLC39A6, SLC39A7, SLC39A8, SLC39A9, SLC3A2, SLC41A2, SLC41A3, SLC41A3-AS1, SLC43A1, SLC43A2, SLC43A3, SLC44A1, SLC45A4, SLC48A1, SLC49A3, SLC49A4, SLC4A11, SLC4A1AP, SLC4A2, SLC4A7,
SLC4A8, SLC50A1, SLC51B, SLC52A2, SLC5A3, SLC5A4-AS1, SLC5A6, SLC60A1, SLC60A2, SLC60A2-DT, SLC61A1, SLC66A1, SLC66A2, SLC66A3, SLC67A1, SLC67A2, SLC68A1, SLC6A6, SLC71A1, SLC71A2, SLC71A3P, SLC75A1, SLC7A1, SLC7A11, SLC7A2,
SLC7A5, SLC7A5P1, SLC7A6, SLC7A6OS, SLC7A7, SLC7A8, SLC8B1, SLC9A1, SLC9A3-OT1, SLC9A5, SLC9A6, SLC9A8, SLC9B1, SLC9B2, SLC9D1, SLCO4A1, SLCO4C1, SLEAR, SLF1, SLF2, SLFN11, SLFN12, SLFN13, SLFN5, SLIRP,
SLK, SLMAP, SLPI, SLTM, SLU7, SLX4, SLX4IP, SLX9, SMAD1, SMAD2, SMAD3, SMAD4, SMAD5, SMAD6, SMAGP, SMAP1, SMAP2, SMARCA2, SMARCA4, SMARCA5, SMARCAD1, SMARCAD1-DT, SMARCAL1, SMARCC1, SMARCC2,
SMARCD1, SMARCD2, SMARCD3, SMARCE1, SMC1A, SMC2, SMC3, SMC4, SMC5, SMC6, SMCHD1, SMCO4, SMCR8, SMDT1, SMG1, SMG1P1, SMG1P3, SMG1P5, SMG5, SMG6, SMG7, SMG7-AS1, SMG8, SMG9, SMIM1,
SMIM10, SMIM10L1, SMIM10L2A, SMIM12, SMIM13, SMIM14, SMIM14-DT, SMIM15, SMIM19, SMIM2-AS1, SMIM20, SMIM26, SMIM29, SMIM30, SMIM43, SMIM7, SMKR1, SMNDC1, SMOC1, SMOX, SMPD1, SMPD2, SMPD3, SMPD4, SMPD4BP,
SMS, SMTN, SMTNL2, SMU1, SMUG1, SMURF1, SMURF2, SMYD2, SMYD3, SMYD4, SMYD5, SNAI1, SNAI3, SNAI3-AS1, SNAP23, SNAP29, SNAP47, SNAPC1, SNAPC2, SNAPC3, SNAPC4, SNAPC5, SNAPIN, SNCAIP-AS3, SND1,
SNF8, SNHG1, SNHG10, SNHG11, SNHG12, SNHG15, SNHG16, SNHG17, SNHG19, SNHG20, SNHG21, SNHG25, SNHG28, SNHG29, SNHG3, SNHG31, SNHG32, SNHG33, SNHG4, SNHG5, SNHG7, SNHG8, SNIP1, SNN, SNORA11B,
SNORA13, SNORA14B, SNORA16A, SNORA21, SNORA24, SNORA26, SNORA38, SNORA3A, SNORA48, SNORA50C, SNORA57, SNORA71D, SNORA74D, SNORA78, SNORD101, SNORD104, SNORD118, SNORD12C, SNORD13, SNORD15A, SNORD1C, SNORD2, SNORD25, SNORD26, SNORD27,
SNORD35B, SNORD3D, SNORD3J, SNORD3P1, SNORD42B, SNORD43, SNORD45C, SNORD46, SNORD48, SNORD49A, SNORD54, SNORD55, SNORD58B, SNORD59A, SNORD60, SNORD84, SNORD95, SNRK, SNRNP200, SNRNP25, SNRNP27, SNRNP35, SNRNP40, SNRNP48, SNRNP70,
SNRPA, SNRPA1, SNRPA1-DT, SNRPB, SNRPB2, SNRPC, SNRPD1, SNRPD2, SNRPD3, SNRPE, SNRPF, SNRPF-DT, SNRPG, SNRPN, SNTB1, SNTB2, SNU13, SNUPN, SNURF, SNW1, SNX1, SNX10, SNX10-AS1, SNX11, SNX12,
SNX13, SNX14, SNX15, SNX16, SNX17, SNX18, SNX2, SNX20, SNX21, SNX25, SNX25P1, SNX27, SNX29, SNX3, SNX30, SNX30-DT, SNX32, SNX33, SNX4, SNX5, SNX6, SNX8, SNX9, SOAT1, SOBP,
SOCS1, SOCS2, SOCS2-AS1, SOCS3, SOCS3-DT, SOCS4, SOCS5, SOCS6, SOCS7, SOD1, SOD2, SON, SORBS1, SORBS3, SORD, SORL1, SOS1, SOS2, SOX12, SOX13, SOX2-OT, SOX21, SOX6, SP1, SP100,
SP110, SP140, SP140L, SP2, SP3, SP4, SPA17, SPACA1, SPACA5, SPACA6, SPACA9, SPAG1, SPAG16, SPAG4, SPAG5, SPAG7, SPAG8, SPAG9, SPART, SPART-AS1, SPAST, SPATA1, SPATA13, SPATA13-AS1, SPATA17,
SPATA2, SPATA20, SPATA24, SPATA33, SPATA4, SPATA41, SPATA7, SPATC1L, SPATS2, SPATS2L, SPC24, SPC25, SPCS1, SPCS2, SPCS3, SPCS3-AS1, SPDL1, SPDYC, SPECC1, SPECC1-DT, SPECC1L, SPECC1L-ADORA2A, SPEF1, SPEF2, SPEG,
SPEN, SPESP1, SPG11, SPG21, SPHK1, SPHK2, SPI1, SPICE1, SPIDR, SPIN1, SPIN2B, SPIN3, SPIN4, SPINDOC, SPINT1-AS1, SPINT2, SPIRE1, SPMIP4, SPMIP6, SPN, SPNS1, SPNS2, SPNS3, SPOCD1, SPON2,
SPOP, SPOPL, SPOUT1, SPP1, SPPL2A, SPPL2B, SPPL3, SPRED1, SPRED2, SPRED3, SPRING1, SPRTN, SPRY1, SPRY2, SPRY4, SPRYD3, SPRYD4, SPRYD7, SPSB1, SPSB3, SPTAN1, SPTB, SPTBN1, SPTBN4, SPTBN5,
SPTLC1, SPTLC2, SPTY2D1, SQLE, SQLE-DT, SQOR, SQSTM1, SRA1, SRBD1, SRC, SRCAP, SRCAP-AS1, SRCIN1, SRD5A1, SRD5A3, SRD5A3-AS1, SREBF1, SREBF2, SREK1, SREK1IP1, SRF, SRFBP1, SRGAP1, SRGAP2, SRGAP2C,
SRGAP3, SRGN, SRI, SRM, SRP14, SRP14-DT, SRP19, SRP54, SRP68, SRP72, SRP9, SRPK1, SRPK2, SRPRA, SRPRB, SRR, SRRD, SRRM1, SRRM2, SRRM2-AS1, SRRM3, SRRM5, SRRT, SRSF1, SRSF10,
SRSF11, SRSF2, SRSF3, SRSF4, SRSF5, SRSF6, SRSF7, SRSF8, SRSF8CP, SRSF9, SRXN1, SS18, SS18L1, SS18L2, SSB, SSBP1, SSBP2, SSBP3, SSBP3P5, SSBP4, SSC4D, SSC5D, SSH1, SSH2, SSH3,
SSNA1, SSR1, SSR2, SSR3, SSR4, SSR4P1, SSRP1, SSTR3, SSTR5, SSU72, SSU72-AS1, SSX2IP, ST13, ST18, ST20, ST20-MTHFS, ST3GAL1, ST3GAL2, ST3GAL3, ST3GAL4, ST3GAL5, ST3GAL6, ST6GAL1, ST6GALNAC6, ST7-AS1,
ST7-AS2, ST7-OT4, ST7L, ST8SIA4, STAC, STAC3, STAG1, STAG1-DT, STAG2, STAG3, STAG3L1, STAG3L3, STAG3L4, STAG3L5P, STAM2, STAMBP, STAMBPL1, STAP2, STARD10, STARD13, STARD3, STARD3NL, STARD4, STARD6, STARD7,
STARD8, STARD9, STAT1, STAT2, STAT3, STAT5A, STAT5B, STAT6, STAU1, STAU2, STC2, STEAP3, STEAP4, STEEP1, STIL, STIM1, STIM1-AS1, STIM2, STIM2-AS1, STIMATE, STIMATE-MUSTN1, STING1, STIP1, STK10, STK11,
STK11IP, STK16, STK17A, STK17B, STK24, STK25, STK26, STK3, STK32C, STK33, STK35, STK36, STK38, STK38L, STK4, STK4-DT, STK40, STKLD1, STMN1, STMN3, STMP1, STN1, STOM, STOML1, STOML2,
STOX1, STOX2, STPG1, STPG2, STRA6, STRADA, STRADB, STRAP, STRBP, STRIP1, STRIP2, STRN, STRN3, STRN4, STT3A, STT3A-AS1, STT3B, STUB1, STUB1-DT, STX10, STX11, STX12, STX16, STX16-NPEPL1, STX17,
STX18, STX18-AS1, STX1B, STX2, STX3, STX4, STX5, STX5-DT, STX6, STX7, STX8, STXBP1, STXBP2, STXBP3, STXBP4, STXBP5, STXBP5-AS1, STYK1, STYX, STYXL1, SUB1, SUCLA2, SUCLA2-AS1, SUCLG1, SUCLG2,
SUCLG2-DT, SUCNR1, SUCO, SUDS3, SUFU, SUGCT, SUGCT-AS1, SUGP1, SUGP2, SUGT1, SUGT1-DT, SUGT1P1, SUGT1P3, SUGT1P4-STRA6LP, SUGT1P4-STRA6LP-CCDC180, SULT1A1, SULT6B1, SUMF2, SUMO1, SUMO2, SUMO3, SUN1, SUN2, SUOX, SUPT16H,
SUPT20H, SUPT3H, SUPT4H1, SUPT5H, SUPT6H, SUPT7L, SUPV3L1, SURF1, SURF2, SURF4, SURF6, SUSD1, SUV39H2, SUZ12, SVBP, SVIL-AS1, SVIP, SVOP, SVOPL, SWAP70, SWI5, SWSAP1, SWT1, SYAP1, SYCE2,
SYCE3, SYCP2, SYCP2L, SYDE1, SYDE2, SYF2, SYK, SYMPK, SYN1, SYN3, SYNCRIP, SYNE1, SYNE2, SYNE3-AS1, SYNGAP1, SYNGR1, SYNGR2, SYNGR4, SYNJ1, SYNJ2, SYNPO, SYNPO2, SYNRG, SYP, SYPL1,
SYPL2, SYS1, SYS1-DBNDD2, SYT11, SYT12, SYT7, SYTL1, SYTL2, SYTL3, SYVN1, SZRD1, SZT2, TAB1, TAB2, TAB3, TACC1, TACC2, TACC3, TACO1, TACR2, TADA1, TADA2A, TADA2B, TADA3, TAF1,
TAF10, TAF11, TAF12, TAF13, TAF15, TAF1A-AS1, TAF1B, TAF1C, TAF1D, TAF2, TAF3, TAF4, TAF4B, TAF5, TAF5L, TAF6, TAF6L, TAF7, TAF8, TAF9, TAF9B, TAFA2, TAFAZZIN, TAGAP, TAGAP-AS1,
TAGLN2, TALDO1, TAMALIN, TANC1, TANGO2, TANGO6, TANK, TAOK1, TAOK2, TAOK3, TAP1, TAPBP, TAPBPL, TAPT1, TAPT1-AS1, TARBP1, TARBP2, TARDBP, TARS1, TARS2, TARS3, TAS1R1, TASL, TASOR, TASOR2,
TASP1, TATDN1, TATDN2, TATDN3, TAX1BP1, TAX1BP1-AS1, TAX1BP3, TBC1D1, TBC1D10A, TBC1D10B, TBC1D10C, TBC1D12, TBC1D13, TBC1D14, TBC1D15, TBC1D16, TBC1D17, TBC1D19, TBC1D2, TBC1D20, TBC1D22A, TBC1D22B, TBC1D23, TBC1D24, TBC1D25,
TBC1D2B, TBC1D30, TBC1D31, TBC1D32, TBC1D4, TBC1D5, TBC1D8, TBC1D8-AS1, TBC1D9, TBC1D9B, TBCA, TBCB, TBCC, TBCCD1, TBCD, TBCEL, TBCK, TBILA, TBK1, TBKBP1, TBL1X, TBL1XR1, TBL2, TBL3, TBP,
TBPL1, TBX6, TBXAS1, TCAF1, TCAIM, TCAM1P, TCEA1, TCEA2, TCEAL1, TCEAL4, TCEAL8, TCEAL9, TCEANC, TCEANC2, TCERG1, TCF12, TCF19, TCF25, TCF3, TCF4, TCF7, TCF7L2, TCFL5, TCHP, TCIM,
TCIRG1, TCN1, TCN2, TCOF1, TCP1, TCP11L1, TCP11L2, TCTA, TCTN1, TCTN2, TCTN3, TDG, TDP1, TDP2, TDRD3, TDRD7, TDRKH, TDRKH-AS1, TEAD1, TEAD3, TEAD4, TEC, TECPR1, TECPR2, TECR,
TEDC1, TEDC2, TEDC2-AS1, TEF, TEFM, TELO2, Telomerase-vert, TENM4-AS1, TENT2, TENT4A, TENT4B, TENT5A, TENT5B, TENT5C, TENT5C-DT, TEP1, TEPSIN, TERC, TERF1, TERF2, TES, TESC, TESK1, TESK2, TESMIN,
TESPA1, TET1, TET2, TET3, TEX10, TEX14, TEX19, TEX2, TEX22, TEX26-AS2, TEX261, TEX264, TEX30, TEX38, TEX55, TEX9, TFAM, TFAP2A, TFAP2E-AS1, TFAP4, TFB1M, TFB2M, TFCP2, TFDP1, TFDP2,
TFE3, TFEB, TFG, TFIP11, TFIP11-DT, TFPT, TFR2, TFRC, TGDS, TGFA, TGFB1, TGFB2, TGFB3, TGFBR1, TGFBR2, TGFBR3, TGFBR3L, TGFBRAP1, TGIF1, TGIF2, TGIF2-RAB5IF, TGM5, TGOLN2, TGS1, THADA,
THAP1, THAP10, THAP11, THAP12, THAP2, THAP3, THAP4, THAP5, THAP6, THAP7, THAP7-AS1, THAP8, THAP9, THAP9-AS1, THBS1, THBS3, THBS3-AS1, THBS4, THEM4, THEM6, THG1L, THNSL1, THOC1, THOC2, THOC3,
THOC5, THOC7, THOP1, THRA, THRAP3, THRB, THSD7A, THTPA, THUMPD1, THUMPD2, THUMPD3, THUMPD3-AS1, THYN1, TIA1, TIAL1, TIAM1, TICAM1, TICRR, TIFA, TIGAR, TIGD1, TIGD2, TIGD3, TIGD4, TIGD5,
TIGD6, TIGD7, TIMCC, TIMELESS, TIMM10, TIMM10B, TIMM13, TIMM17A, TIMM17B, TIMM21, TIMM22, TIMM23, TIMM23B, TIMM29, TIMM44, TIMM50, TIMM8A, TIMM8B, TIMM9, TIMMDC1, TIMP1, TIMP2, TINF2, TIPARP, TIPE1,
TIPE2, TIPIN, TIPRL, TIRAP, TJAP1, TJP2, TJP3, TK1, TK2, TKFC, TKT, TLCD1, TLCD3A, TLCD3B, TLCD4, TLCD4-RWDD3, TLCD5, TLE3, TLE4, TLE5, TLE6, TLK1, TLK2, TLL2, TLN1,
TLN2, TLNRD1, TLR1, TLR4, TLR5, TLR6, TM2D1, TM2D2, TM2D3, TM4SF1, TM4SF1-AS1, TM4SF19, TM4SF19-AS1, TM7SF2, TM7SF3, TM9SF1, TM9SF2, TM9SF3, TM9SF4, TMA16, TMA7, TMBIM1, TMBIM4, TMBIM6, TMC6,
TMC8, TMCC1, TMCC1-DT, TMCC2, TMCO1, TMCO4, TMCO6, TMED1, TMED10, TMED2, TMED3, TMED4, TMED5, TMED7, TMED7-TICAM2, TMED8, TMED9, TMEM101, TMEM102, TMEM105, TMEM106A, TMEM106B, TMEM106C, TMEM107, TMEM108,
TMEM109-DT, TMEM11, TMEM11-DT, TMEM114, TMEM115, TMEM116, TMEM117, TMEM120A, TMEM120B, TMEM121, TMEM123, TMEM123-DT, TMEM126A, TMEM126B, TMEM127, TMEM128, TMEM129, TMEM131, TMEM131L, TMEM132A, TMEM134, TMEM135, TMEM138, TMEM140, TMEM141,
TMEM143, TMEM144, TMEM147, TMEM147-AS1, TMEM14A, TMEM14B, TMEM14B-DT, TMEM14C, TMEM150A, TMEM154, TMEM156, TMEM158, TMEM160, TMEM161A, TMEM161B, TMEM161B-DT, TMEM164, TMEM165, TMEM167A, TMEM167B, TMEM167B-DT, TMEM168, TMEM169, TMEM17, TMEM170A,
TMEM170B, TMEM175, TMEM177, TMEM179B, TMEM18, TMEM18-DT, TMEM182, TMEM183A, TMEM183AP2, TMEM184B, TMEM184C, TMEM185A, TMEM186, TMEM187, TMEM191A, TMEM191B, TMEM191C, TMEM192, TMEM198, TMEM198B, TMEM201, TMEM203, TMEM205, TMEM208, TMEM209,
TMEM214, TMEM216, TMEM217, TMEM219, TMEM222, TMEM223, TMEM229B, TMEM230, TMEM231, TMEM232, TMEM233, TMEM234, TMEM237, TMEM242, TMEM243, TMEM245, TMEM248, TMEM250, TMEM253, TMEM254, TMEM255B, TMEM256, TMEM258, TMEM259, TMEM260,
TMEM263, TMEM263-DT, TMEM267, TMEM268, TMEM272, TMEM273, TMEM30A-DT, TMEM33, TMEM35B, TMEM38A, TMEM38B, TMEM39A, TMEM39B, TMEM41A, TMEM41B, TMEM42, TMEM43, TMEM44, TMEM45A, TMEM50A, TMEM50B, TMEM52, TMEM52B, TMEM59, TMEM60,
TMEM62, TMEM63A, TMEM63B, TMEM64, TMEM65, TMEM67, TMEM68, TMEM69, TMEM70, TMEM79, TMEM80, TMEM86A, TMEM87A, TMEM87B, TMEM8B, TMEM9, TMEM91, TMEM92, TMEM94, TMEM97, TMEM9B, TMF1, TMIGD3, TMLHE, TMOD3,
TMPO, TMPO-AS1, TMPPE, TMSB10, TMSB15B, TMSB4X, TMT1A, TMT1B, TMTC1, TMTC2, TMTC3, TMTC4, TMUB1, TMUB2, TMX1, TMX2, TMX2-CTNND1, TMX3, TMX4, TNC, TNF, TNFAIP1, TNFAIP2, TNFAIP3, TNFAIP8,
TNFRSF10A, TNFRSF10A-DT, TNFRSF10B, TNFRSF10B-AS1, TNFRSF10C, TNFRSF10D, TNFRSF11A, TNFRSF12A, TNFRSF14, TNFRSF19, TNFRSF1A, TNFRSF1B, TNFRSF21, TNFRSF4, TNFRSF6B, TNFRSF8, TNFRSF9, TNFSF10, TNFSF13, TNFSF14, TNFSF9, TNIK, TNIP1, TNIP2, TNK2,
TNKS, TNKS2, TNKS2-DT, TNNC2, TNNI2, TNPO1, TNPO2, TNPO3, TNRC18, TNRC6A, TNRC6B, TNRC6C, TNS1, TNS2, TNS2-AS1, TNS4, TOB1, TOB1-AS1, TOB2, TOE1, TOGARAM1, TOGARAM2, TOLLIP, TOLLIP-DT, TOM1,
TOM1L2, TOMM20, TOMM20L, TOMM22, TOMM34, TOMM40, TOMM40L, TOMM5, TOMM6, TOMM7, TOMM70, TONSL, TOP1, TOP1MT, TOP2A, TOP2B, TOP3A, TOP3B, TOP6BL, TOPBP1, TOR1A, TOR1AIP1, TOR1AIP2, TOR1B, TOR2A,
TOR3A, TOR4A, TOX3, TOX4, TP53, TP53BP1, TP53BP2, TP53I11, TP53I13, TP53INP1, TP53INP2, TP53RK, TP53TG1, TP53TG5, TPCN1, TPCN2, TPD52, TPD52L1, TPD52L2, TPGS1, TPGS2, TPH2, TPI1, TPI1P2, TPK1,
TPM1, TPM2, TPM3, TPM3P9, TPM4, TPMT, TPP1, TPP2, TPR, TPRA1, TPRG1, TPRG1L, TPRKB, TPRN, TPST1, TPST2, TPT1, TPTE2-AS1, TPTEP1, TPX2, TRA2A, TRA2B, TRABD, TRABD-AS1, TRAC,
TRADD, TRAF1, TRAF2, TRAF3, TRAF3IP2, TRAF3IP2-AS1, TRAF3IP3, TRAF4, TRAF5, TRAF6, TRAF7, TRAFD1, TRAIP, TRAJ29, TRAJ30, TRAJ59, TRAJ6, TRAJ60, TRAJ61, TRAJ7, TRAK1, TRAK2, TRAM1, TRAM1L1, TRAM2,
TRAM2-AS1, TRANK1, TRAP1, TRAPPC1, TRAPPC10, TRAPPC11, TRAPPC12, TRAPPC13, TRAPPC14, TRAPPC2, TRAPPC2B, TRAPPC2L, TRAPPC3, TRAPPC4, TRAPPC5, TRAPPC6A, TRAPPC6B, TRAPPC8, TRAPPC9, TRAV10, TRAV14DV4, TRAV30, TRAV32, TRAV34, TRAV36DV7,
TRAV40, TRAV8-3, TRAV8-6, TRBV13, TRBV23-1, TRBV27, TRBV30, TRBV7-3, TRBV8-1, TRCR1, TRDD3, TRDMT1, TRDV2, TREM1, TREML2, TRERF1, TREX1, TREX2, TRG-AS1, TRGJP, TRGJP1, TRGV2, TRGV7, TRIAP1, TRIB1,
TRIB2, TRIB3, TRIDDENT, TRIM11, TRIM13, TRIM14, TRIM15, TRIM2, TRIM21, TRIM22, TRIM23, TRIM24, TRIM25, TRIM26, TRIM27, TRIM28, TRIM29, TRIM3, TRIM32, TRIM33, TRIM34, TRIM35, TRIM36, TRIM37, TRIM38,
TRIM39, TRIM4, TRIM41, TRIM44, TRIM45, TRIM46, TRIM47, TRIM5, TRIM52, TRIM62, TRIM65, TRIM68, TRIM69, TRIM71, TRIM72, TRIM8, TRIM9, TRIO, TRIOBP, TRIP10, TRIP11, TRIP12, TRIP13, TRIP4, TRIP6,
TRIQK, TRIR, TRIT1, TRMO, TRMT1, TRMT10A, TRMT10B, TRMT10C, TRMT11, TRMT112, TRMT13, TRMT1L, TRMT2A, TRMT2B, TRMT44, TRMT5, TRMT6, TRMT61A, TRMT61B, TRMU, TRNAU1AP, TRNT1, TROAP, TRPC3, TRPC4AP,
TRPM2, TRPM4, TRPM7, TRPT1, TRPV2, TRPV3, TRUB1, TRUB2, TSACC, TSC1, TSC2, TSC22D1, TSC22D1-AS1, TSC22D2, TSC22D3, TSC22D4, TSEN15, TSEN2, TSEN34, TSEN54, TSFM, TSG101, TSGA10, TSHZ1, TSHZ2,
TSHZ3, TSKU, TSKU-AS1, TSLIG1, TSLIG2, TSLIG3B, TSLIG3C, TSLP, TSN, TSNARE1, TSNAX, TSNAX-DISC1, TSNAX-DT, TSNAXIP1, TSPAN1, TSPAN10, TSPAN12, TSPAN14, TSPAN17, TSPAN3, TSPAN32, TSPAN4, TSPAN5, TSPO, TSPOAP1,
TSPOAP1-AS1, TSPYL1, TSPYL2, TSPYL4, TSR1, TSR2, TSR3, TSSC4, TSSK3, TSSK6, TST, TSTD1, TSTD2, TSTD3, TTBK1, TTBK2, TTC1, TTC13, TTC14, TTC14-DT, TTC16, TTC17, TTC19, TTC21A, TTC21B,
TTC22, TTC23, TTC27, TTC28-AS1, TTC3, TTC31, TTC32, TTC33, TTC38, TTC39A, TTC39B, TTC39C, TTC39C-AS1, TTC4, TTC41P, TTC5, TTC7A, TTC8, TTC9C, TTF1, TTF2, TTI1, TTI2, TTK, TTL,
TTLL1, TTLL11, TTLL11-IT1, TTLL12, TTLL4, TTLL5, TTLL9, TTPAL, TTYH1, TTYH2, TTYH3, TUBA1A, TUBA1B, TUBA1C, TUBA4A, TUBA4B, TUBA8, TUBB, TUBB2A, TUBB4B, TUBB6, TUBD1, TUBE1, TUBG1, TUBG2,
TUBGCP2, TUBGCP3, TUBGCP4, TUBGCP5, TUBGCP6, TUFM, TUFT1, TUG1, TULP3, TULP4, TUSC2, TUT1, TUT4, TUT7, TVP23B, TVP23C, TVP23C-CDRT4, TWF1, TWF2, TWF2-DT, TWIST1, TWIST2, TWSG1, TWSG1-DT, TXLNA,
TXLNB, TXLNG, TXN, TXN2, TXNDC11, TXNDC12, TXNDC15, TXNDC16, TXNDC17, TXNDC5, TXNDC9, TXNIP, TXNL1, TXNL4A, TXNL4B, TXNRD1, TXNRD1-AS1, TXNRD2, TXNRD3, TYK2, TYMP, TYMS, TYRO3, TYROBP, TYSND1,
TYW1, TYW1B, TYW2, TYW3, TYW5, TZMP1, U2AF1, U2AF1L4, U2AF2, U2SURP, U2SURP-AS1, U62317.1, UACA, UAP1, UBA1, UBA2, UBA3, UBA5, UBA52, UBA6, UBA6-DT, UBA7, UBAC1, UBAC2, UBAC2-AS1,
UBALD1, UBALD2, UBAP1, UBAP2, UBAP2L, UBASH3B, UBB, UBC, UBE2A, UBE2B, UBE2C, UBE2D1, UBE2D3, UBE2D4, UBE2E1, UBE2E3, UBE2F, UBE2F-SCLY, UBE2G1, UBE2G2, UBE2H, UBE2I, UBE2J1, UBE2J2, UBE2K,
UBE2L3, UBE2L5, UBE2L6, UBE2M, UBE2N, UBE2O, UBE2Q1, UBE2Q2, UBE2Q2P1, UBE2R2, UBE2S, UBE2T, UBE2V1, UBE2V2, UBE2W, UBE2Z, UBE3A, UBE3B, UBE3C, UBE3D, UBE4A, UBE4B, UBFD1, UBIAD1, UBL3,
UBL4A, UBL5, UBL7, UBL7-DT, UBN1, UBN2, UBOX5, UBP1, UBQLN1, UBQLN1-AS1, UBQLN2, UBQLN4, UBR1, UBR2, UBR3, UBR4, UBR5, UBR7, UBTD1, UBTD2, UBTF, UBXN1, UBXN10, UBXN11, UBXN2A,
UBXN2B, UBXN4, UBXN6, UBXN7, UBXN7-AS1, UBXN8, UCHL3, UCHL5, UCK1, UCK2, UCKL1, UCN2, UCP2, UEVLD, UFC1, UFD1, UFD1-AS1, UFL1, UFSP1, UFSP2, UGCG, UGDH, UGDH-AS1, UGGT1, UGGT2,
UGP2, UHMK1, UHRF1, UHRF2, UIMC1, ULBP1, ULBP2, ULK1, ULK3, ULK4, UMAD1, UMODL1, UMPS, UNC119, UNC119B, UNC13B, UNC13D, UNC45A, UNC50, UNC5B, UNC79, UNC93B1, UNG, UNKL, UNKL-AS1,
UPF1, UPF2, UPF3A, UPF3B, UPP1, UPP2, UPRT, UQCC1, UQCC2, UQCC3, UQCC4, UQCC5, UQCC6, UQCR10, UQCR11, UQCRB, UQCRB-AS1, UQCRC1, UQCRC2, UQCRFS1-DT, UQCRH, UQCRQ, URB1, URB2, URGCP,
URGCP-MRPS24, URI1, URM1, UROD, UROS, USB1, USE1, USF1, USF2, USF3, USH1G, USHBP1, USO1, USP1, USP10, USP11, USP12, USP13, USP14, USP15, USP16, USP17L24, USP19, USP2, USP2-AS1,
USP20, USP21, USP22, USP24, USP25, USP27X, USP27X-DT, USP28, USP3, USP3-AS1, USP30, USP31, USP32, USP33, USP34, USP34-DT, USP35, USP36, USP37, USP38, USP38-DT, USP39, USP4, USP40, USP41P,
USP42, USP43, USP45, USP46, USP46-DT, USP47, USP48, USP49, USP5, USP51, USP53, USP54, USP6NL, USP7, USP8, USP9X, USPL1, UST, UTP11, UTP14A, UTP15, UTP18, UTP20, UTP23, UTP25,
UTP3, UTP4, UTP6, UTRN, UTS2B, UVRAG, UVSSA, UXS1, UXT-AS1, VAC14, VAMP1, VAMP2, VAMP3, VAMP4, VAMP7, VAMP8, VAPA, VAPB, VARS1, VARS2, VASP, VAT1, VAV1, VAV2, VAV3,
VAV3-AS1, VBP1, VCAM1, VCF1, VCF2, VCL, VCP, VCPIP1, VCPKMT, VDAC1, VDAC2, VDAC3, VDR, VEGFA, VEGFB, VEZF1, VEZT, VGF, VGLL4, VHL, VILL, VIM, VIM-AS1, VIPAS39, VIPR1,
VIRMA, VIRMA-DT, VKORC1, VKORC1L1, VLDLR, VLDLR-AS1, VMA12, VMA21, VMA22, VMAC, VMP1, VNN1, VOPP1, VPS11, VPS13A, VPS13A-AS1, VPS13B, VPS13B-DT, VPS13C, VPS13D, VPS16, VPS18, VPS25, VPS26A, VPS26B,
VPS26C, VPS28, VPS29, VPS33A, VPS33B, VPS33B-DT, VPS35, VPS35L, VPS36, VPS37A, VPS37B, VPS37C, VPS37D, VPS39, VPS41, VPS45, VPS4A, VPS4B, VPS50, VPS51, VPS52, VPS53, VPS54, VPS72, VPS8,
VPS9D1, VRK1, VRK2, VRK3, VRTN, VSIG10, VSIG10L, VSIG2, VSIG4, VSIR, VTA1, VTI1A, VTI1B, VTN, VTRNA1-1, VTRNA1-2, VWA5A, VWA7, VWA8, VWA8-AS1, VWDE, WAC, WAPL, WAPL-DT, WARS1,
WARS2, WARS2-AS1, WAS, WASF1, WASF2, WASF3, WASH5P, WASHC2A, WASHC2C, WASHC2FP, WASHC3, WASHC4, WASHC5, WASL, WASL-DT, WBP1, WBP11, WBP2, WBP2NL, WBP4, WDCP, WDFY1, WDFY2, WDFY3, WDFY3-AS2,
WDFY4, WDHD1, WDPCP, WDR1, WDR11, WDR11-DT, WDR12, WDR13, WDR17, WDR18, WDR19, WDR20, WDR24, WDR25, WDR26, WDR27, WDR3, WDR31, WDR33, WDR35, WDR35-DT, WDR36, WDR37, WDR4, WDR41,
WDR43, WDR44, WDR45, WDR45B, WDR47, WDR48, WDR5, WDR53, WDR54, WDR55, WDR59, WDR5B, WDR5B-DT, WDR6, WDR62, WDR7, WDR70, WDR73, WDR74, WDR75, WDR76, WDR77, WDR81, WDR82, WDR83,
WDR83OS, WDR87, WDR89, WDR90, WDR91, WDSUB1, WDTC1, WEE1, WEE2-AS1, WFDC1, WFDC10A, WFDC21P, WFDC3, WHAMM, WHR1, WHRN, WIPF1, WIPF2, WIPI1, WIPI2, WIZ, WLS, WNK1, WNK3, WNT10A,
WNT10B, WNT2B, WNT5A, WNT5A-AS1, WNT5B, WRAP53, WRAP73, WRN, WRNIP1, WSB1, WSB2, WT1, WT1-AS, WTAP, WWC2, WWC2-AS2, WWOX, WWP2, XAB2, XBP1, XIAP, XIST, XKR6, XKR7, XKR9,
XNDC1N, XPA, XPC, XPNPEP1, XPNPEP3, XPO1, XPO4, XPO5, XPO6, XPO7, XPOT, XPR1, XRCC1, XRCC2, XRCC3, XRCC4, XRCC5, XRCC6, XRN1, XRN2, XRRA1, XTBD1, XXYLT1, XYLB, XYLT1,
XYLT2, YAE1, YAE1-DT, YAF2, YAP1, YAP1-DT, YARS1, YARS2, YBEY, YBX1, YBX2, YBX3, YDJC, YEATS2, YEATS4, YES1, YIF1A, YIF1B, YIPF1, YIPF2, YIPF3, YIPF4, YIPF5, YIPF6, YIPF7,
YJU2, YJU2B, YKT6, YLPM1, YME1L1, YOD1, YPEL1, YPEL2, YPEL5, YRDC, YTHDC1, YTHDC2, YTHDF1, YTHDF2, YTHDF3, YWHAB, YWHAE, YWHAG, YWHAH, YWHAH-AS1, YWHAQ, YWHAZ, YY1, YY1AP1, Y_RNA,
Z82244.2, Z93241.1, Z93930.2, Z93930.3, Z94721.1, Z95114.4, Z98752.4, Z99572.1, Z99774.1, ZAR1L, ZBED11, ZBED3, ZBED3-AS1, ZBED4, ZBED5, ZBED5-AS1, ZBED6, ZBED8, ZBED8L, ZBTB1, ZBTB10, ZBTB11, ZBTB11-AS1, ZBTB12, ZBTB14,
ZBTB17, ZBTB18, ZBTB2, ZBTB20, ZBTB20-AS4, ZBTB21, ZBTB22, ZBTB24, ZBTB25, ZBTB26, ZBTB3, ZBTB33, ZBTB34, ZBTB35, ZBTB37, ZBTB39, ZBTB4, ZBTB40, ZBTB41, ZBTB43, ZBTB44, ZBTB44-DT, ZBTB45, ZBTB47, ZBTB48,
ZBTB49, ZBTB5, ZBTB6, ZBTB7A, ZBTB7C, ZBTB8A, ZBTB9, ZC2HC1C, ZC3H10, ZC3H11A, ZC3H12A, ZC3H12C, ZC3H12D, ZC3H13, ZC3H14, ZC3H15, ZC3H18, ZC3H3, ZC3H4, ZC3H6, ZC3H7A, ZC3H7B, ZC3HAV1, ZC3HC1, ZCCHC10,
ZCCHC12, ZCCHC17, ZCCHC18, ZCCHC2, ZCCHC24, ZCCHC4, ZCCHC7, ZCCHC8, ZCCHC9, ZCRB1, ZCWPW1, ZCWPW2, ZDBF2, ZDHHC12, ZDHHC13, ZDHHC14, ZDHHC16, ZDHHC17, ZDHHC18, ZDHHC2, ZDHHC20, ZDHHC21, ZDHHC23, ZDHHC24, ZDHHC3,
ZDHHC4, ZDHHC5, ZDHHC6, ZDHHC7, ZDHHC9, ZEB1, ZEB1-AS1, ZEB2, ZEB2-AS1, ZER1, ZFAND1, ZFAND2A, ZFAND2A-DT, ZFAND2B, ZFAND3, ZFAND3-DT, ZFAND5, ZFAND6, ZFAS1, ZFAT, ZFC3H1, ZFHX2, ZFHX3, ZFHX3-AS1, ZFP1,
ZFP14, ZFP36, ZFP36L1, ZFP36L2, ZFP62, ZFP64, ZFP90, ZFP91, ZFPL1, ZFPM1, ZFR, ZFTRAF1, ZFX, ZFX-AS1, ZFYVE1, ZFYVE16, ZFYVE19, ZFYVE21, ZFYVE26, ZFYVE27, ZFYVE28, ZFYVE9, ZG16B, ZGPAT, ZGRF1,
ZHX1, ZHX1-C8orf76, ZHX2, ZHX3, ZIC2, ZIK1, ZKSCAN1, ZKSCAN2, ZKSCAN2-DT, ZKSCAN3, ZKSCAN4, ZKSCAN5, ZKSCAN8, ZMAT1, ZMAT2, ZMAT3, ZMAT5, ZMIZ1, ZMIZ1-AS1, ZMIZ2, ZMPSTE24, ZMYM1, ZMYM2, ZMYM3, ZMYM4,
ZMYM5, ZMYM6, ZMYND11, ZMYND12, ZMYND19, ZMYND8, ZNF10, ZNF101, ZNF106, ZNF112, ZNF114, ZNF12, ZNF121, ZNF124, ZNF133, ZNF134, ZNF136, ZNF138, ZNF14, ZNF140, ZNF141, ZNF142, ZNF143, ZNF143-AS1, ZNF146,
ZNF148, ZNF16, ZNF165, ZNF169, ZNF17, ZNF174, ZNF175, ZNF18, ZNF180, ZNF181, ZNF182, ZNF184, ZNF185, ZNF189, ZNF19, ZNF195, ZNF2, ZNF200, ZNF202, ZNF205, ZNF207, ZNF212, ZNF213, ZNF213-AS1, ZNF215,
ZNF217, ZNF219, ZNF22-AS1, ZNF221, ZNF224, ZNF225, ZNF225-AS1, ZNF226, ZNF227, ZNF23, ZNF230, ZNF230-DT, ZNF233, ZNF234, ZNF236, ZNF236-DT, ZNF24, ZNF248, ZNF25, ZNF25-DT, ZNF250, ZNF251, ZNF252P, ZNF253, ZNF254,
ZNF257, ZNF26, ZNF260, ZNF263, ZNF264, ZNF266, ZNF267, ZNF268, ZNF271P, ZNF273, ZNF274, ZNF276, ZNF277, ZNF280B, ZNF280C, ZNF280D, ZNF281, ZNF282, ZNF285, ZNF286A, ZNF292, ZNF296, ZNF3, ZNF30, ZNF300,
ZNF302, ZNF304, ZNF311, ZNF316, ZNF317, ZNF318, ZNF319, ZNF320, ZNF322, ZNF324, ZNF324B, ZNF326, ZNF329, ZNF331, ZNF333, ZNF335, ZNF337, ZNF337-AS1, ZNF33A, ZNF33B, ZNF34, ZNF341, ZNF341-AS1, ZNF343, ZNF345,
ZNF346, ZNF35, ZNF350, ZNF354B, ZNF358, ZNF362, ZNF367, ZNF37A, ZNF37BP, ZNF383, ZNF384, ZNF385A, ZNF391, ZNF394, ZNF395, ZNF396, ZNF397, ZNF398, ZNF407, ZNF407-AS1, ZNF408, ZNF41, ZNF410, ZNF414, ZNF416,
ZNF417, ZNF419, ZNF420, ZNF425, ZNF428, ZNF429, ZNF43, ZNF430, ZNF432, ZNF433-AS1, ZNF436, ZNF436-AS1, ZNF438, ZNF440, ZNF443, ZNF444, ZNF445, ZNF446, ZNF449, ZNF45, ZNF451, ZNF460, ZNF460-AS1, ZNF461, ZNF473,
ZNF48, ZNF480, ZNF484, ZNF485, ZNF486, ZNF487, ZNF488, ZNF490, ZNF496, ZNF497, ZNF500, ZNF503, ZNF503-AS2, ZNF507, ZNF510, ZNF511, ZNF511-PRAP1, ZNF512, ZNF512B, ZNF513, ZNF514, ZNF516, ZNF516-AS1, ZNF516-DT, ZNF517,
ZNF518A, ZNF519, ZNF521, ZNF524, ZNF526, ZNF527, ZNF529, ZNF529-AS1, ZNF530, ZNF540, ZNF543, ZNF544, ZNF546, ZNF547, ZNF548, ZNF549, ZNF550, ZNF551, ZNF552, ZNF554, ZNF556, ZNF557, ZNF558, ZNF559, ZNF559-ZNF177,
ZNF561, ZNF561-AS1, ZNF562, ZNF564, ZNF565, ZNF566, ZNF566-AS1, ZNF567, ZNF569, ZNF56P, ZNF57, ZNF570, ZNF571, ZNF573, ZNF574, ZNF575, ZNF576, ZNF577, ZNF579, ZNF580, ZNF581, ZNF582, ZNF582-DT, ZNF583, ZNF584,
ZNF585B, ZNF586, ZNF587, ZNF587B, ZNF589, ZNF592, ZNF593, ZNF594, ZNF594-DT, ZNF596, ZNF597, ZNF598, ZNF599, ZNF605, ZNF608, ZNF609, ZNF613, ZNF614, ZNF615, ZNF616, ZNF619, ZNF621, ZNF622, ZNF623, ZNF627,
ZNF628, ZNF639, ZNF641, ZNF644, ZNF646, ZNF649, ZNF649-AS1, ZNF652, ZNF652-AS1, ZNF653, ZNF654, ZNF655, ZNF658, ZNF66, ZNF664, ZNF667, ZNF667-AS1, ZNF668, ZNF669, ZNF672, ZNF674, ZNF674-AS1, ZNF675, ZNF680, ZNF684,
ZNF687, ZNF687-AS1, ZNF688, ZNF689, ZNF691, ZNF691-DT, ZNF692, ZNF692-DT, ZNF696, ZNF697, ZNF699, ZNF7, ZNF70, ZNF700, ZNF705A, ZNF706, ZNF708, ZNF71, ZNF710, ZNF713, ZNF714, ZNF721, ZNF736, ZNF74, ZNF740,
ZNF746, ZNF747, ZNF747-DT, ZNF749, ZNF75A, ZNF75D, ZNF76, ZNF761, ZNF763, ZNF764, ZNF766, ZNF767P, ZNF770, ZNF771, ZNF773, ZNF775, ZNF777, ZNF778, ZNF778-DT, ZNF780A, ZNF780B, ZNF782, ZNF783, ZNF784, ZNF785,
ZNF786, ZNF787, ZNF789, ZNF79, ZNF790, ZNF791, ZNF799, ZNF8, ZNF8-DT, ZNF8-ERVK3-1, ZNF800, ZNF804A, ZNF805, ZNF81, ZNF814, ZNF816, ZNF816-ZNF321P, ZNF821, ZNF823, ZNF826P, ZNF827, ZNF83, ZNF830, ZNF837, ZNF839,
ZNF84, ZNF84-DT, ZNF841, ZNF843, ZNF844, ZNF85, ZNF852, ZNF860, ZNF862, ZNF865, ZNF875, ZNF890P, ZNF891, ZNF90, ZNF91, ZNF92, ZNF93, ZNFX1, ZNG1A, ZNG1E, ZNHIT1, ZNHIT2, ZNHIT3, ZNHIT6, ZNRD2,
ZNRF1, ZNRF2, ZNRF3, ZP3, ZPR1, ZRANB2, ZRANB2-DT, ZRANB3, ZRSR2, ZSCAN12, ZSCAN16, ZSCAN16-AS1, ZSCAN2, ZSCAN20, ZSCAN21, ZSCAN22, ZSCAN23, ZSCAN25, ZSCAN26, ZSCAN29, ZSCAN30, ZSCAN31, ZSCAN32, ZSCAN5A, ZSCAN5A-AS1,
ZSCAN9, ZSWIM1, ZSWIM3, ZSWIM4, ZSWIM6, ZSWIM7, ZSWIM8, ZSWIM9, ZUP1, ZW10, ZWILCH, ZWINT, ZXDC, ZYG11A, ZYG11B, ZYX, ZZEF1, ZZZ3
